Organism: Homo sapiens
Source: Probes & Drugs

Targets (5):
- GHSR (growth hormone secretagogue receptor): cellular pActivity 7.18
- MRGPRX2 (MAS related GPR family member X2): agonist; biochemical pActivity 5.97; cellular pActivity 5.63
- TACR3 (tachykinin receptor 3): agonist; biochemical pActivity 5.5; cellular pActivity 6.5
- TACR2 (tachykinin receptor 2): agonist; biochemical pActivity 6.4; cellular pActivity 6.99
- TACR1 (tachykinin receptor 1): agonist; biochemical pActivity 8.6; cellular pActivity 9.02

Compound: SUBSTANCE P
